GO term: CSF1-CSF1R complex
Species: Bos taurus
Database: Gene Ontology annotations
Description: A protein complex consisting of a macrophage colony-stimulating factor (CSF1, also called M-CSF) dimer bound to a dimerized receptor (CSF1R, also called FMS). Receptor dimerization requires the presence of the ligand.
Identifier: GO:1990682
Synonyms: CSF1:C-FMS complex; M-CSF:FMS complex; macrophage colony-stimulating factor:receptor complex
Parent terms: is a protein-containing complex
Aspect: cellular component
Evidence codes: IEA electronic annotation

Genes annotated directly (1):
- CSF1R (colony stimulating factor 1 receptor): part of, IEA
